protein localization to adherens junction
Danio rerio, FishEnrichr library Phenotype GeneRIF

Set type: genes linked to the term through PubMed papers that mention both

Genes (11):
192346 cdh1 cdh2 crb1 crb2a crb2b jupa nme2a nme2b.1 nme2b.2 pals1a
